Transcription factor: KMT2A (lysine methyltransferase 2A)
Species: Homo sapiens
Database: ChEA3 tissue library, retina
Content: genes co-expressed with the factor in samples of this tissue

Co-expressed genes (300):
KIAA1549 TUT4 RSF1 UBN2 SRGAP3 HECTD4 RBM33 MAGI1 PLGLB1 KCNH8 BMS1P1 KMT2C CLVS1 INO80D ANKRD36B KAT6B CROCCP3 THSD7A GRID2 RPL32P3 STAG3 AGO1 MED13L KDM7A ZBTB37
NR2C2 CCDC88A SCYL3 CHD7 RP11-1023L17.1 ADGRL2 PDS5B RP11-33B1.1 POGZ EP400 ZEB2 SULT1C4 NIPBL ZFHX4 SHPRH OGG1 R3HDM1 TET2 NCAM1 SEMA6A TMTC2 POU2F1 CNOT2 TAFA2 ARID1A
USP28 ADAM22 ZNF385D C2CD3 CSMD2 RP3-403A15.5 ZNF292 NKTR ZNF660 RIPOR2 CEP41 RP11-43F13.1 BACH2 MTHFD2L TRIM33 MAML3 ZNF704 ZNF608 KALRN KANSL1L SPICE1 CEP97 PTCH1 RUNX1T1 ARHGEF26
ZNF789 GRIN3A FNTA UBR5 LRCH3 PIK3C2B PTPRD SORCS1 ZNF713 OTUD7A NOVA1 ZNF662 AGO3 MTERF4 DAB1 ZNF250 WDFY3 CAMK4 ZSWIM5 HDAC4 PAN3 GSK3B CEP162 RNPC3 FGF9
RBM48 FUT9 DDHD1 UNC79 ARHGAP21 CSRNP3 SYT16 RORB EMSY SLCO5A1 FAM184B N4BP2L2 NWD2 PTPRO PUM1 USP37 ADGRB3 PLEKHA1 SLC4A8 KIF1B ILDR2 ZNF318 MOB3B MLLT10 RFX3
HECW2 MSH5 SENP7 GRIK2 PBX1 KIAA1958 PCDH11X LGR4 HEYL ADGRA1 MPPED2 PHIP ART3 EPC1 CNTRL ZKSCAN1 CXXC4 CUX2 NRXN1 USP15 JAKMIP2 ADARB2 CLASP2 IGSF9B LFNG
C2orf68 MEIS1 SPEN MSL2 DENND11 NRCAM ATF7IP PPIP5K2 MON2 CNOT4 HECTD2 PRDM13 MYB TNKS NUDT3 ATAD2B ZNF891 DGKH TRDMT1 SCAF11 USP42 TRIM52 TRMT10B KAT6A CPSF6
HP1BP3 DMTF1 FLVCR1 TRIM71 C2CD5 PAX6 KLF12 FRYL PTPRZ1 RP11-308D16.2 CGN TTC21B CTTNBP2 NAA16 SRSF12 KANSL3 MAP1B SREK1 ARID1B TRIM24 CREB1 C3orf70 FBXW7 SRRM4 NYAP2
PLXNC1 ANKS1B NIN NEUROG2 RYR3 EPC2 ZNF501 GPR85 GRIP1 ATM FARP1 SECISBP2 WDR72 MASP2 GTF2IRD2B ST18 BHLHE22 LRRTM2 NHLRC2 SFPQ CELSR3 WDR27 CLASP1 TSC1 TAS2R4
GLI3 PREX2 RGS17 SMG1 TACC2 ZNF354C RNF144A ZNF117 XKR4 ZFHX2 TENM2 NSD3 CEP135 SNRPGP10 MRPL9P1 ACVR2B ZNF248 AC005752.10 RP11-159H10.1 N4BP2 LRRN3 CASTOR3P HECW1 ANGEL2 GRIA4
SIMC1 GALNTL6 MED12L ZBTB40 NSUN6 PCLO RIMKLB FOXP2 HNRNPH1 PHF20L1 HIP1 RIMS3 PURG ANKRD36C ZNF605 ZNF767P DST DCAF16 ZFP62 S100PBP SSBP2 SOX2 PLPPR1 PGAP1 ASCL1
DLG2 CARF VASH2 ANKRD36 WDR19 FYN SKIDA1 NR2E1 SCN3A CREBZF LRP6 EPHB2 KMT2E SCN2A UBXN7 MAPK8 SORCS2 CNTLN NBPF1 PRDM10 DPY19L2 TRIM13 FAM13C LHX9 DNAH10OS
